activated T cell proliferation (GO:0050798)
Rattus norvegicus, miEAA, GO Annotations indirect mature

microRNAs (1):
rno-miR-21-3p
